Set: Compulsive Hoarding
Species: Homo sapiens
Database: Harmonizome dataset DisGeNET Gene-Disease Associations
Link: https://www.disgenet.org/browser/0/1/0/C0424290
Set type: disease
Association: gene-disease associations curated from genetic association studies
Measurement: genetic association by data aggregation from genome-wide association and other genetic association studies

Genes (14):
MAPT, HTR2A, NTRK3, VCP, SLC6A4, SLC1A1, CHMP2B, TMEM106B, PSEN1, SQSTM1, GRN, C9orf72, TREM2, BDNF
